aggressive NK-cell leukemia
Xenopus laevis, Alliance of Genome Resources disease annotations

A leukemia that is characterized by the systemic proliferation of NK cells closely associated with Epstein-Barr virus and that is located in the peripheral blood, bone marrow, liver, and spleen.

Identifier: DOID:1035
Synonyms: aggressive NK-cell leukaemia; large granular lymphocyte leukemia, NK-cell type; natural killer cell leukaemia; natural killer cell leukemia
Parent terms: is a cell type cancer; is a lymphoid leukemia; is a leukocyte disease
Evidence codes: IEA electronic annotation

Associated genes (2):
- stat5b.L (signal transducer and activator of transcription 5B L homeolog): implicated via orthology, IEA based on STAT5B (Hsa)
- stat5b.S (signal transducer and activator of transcription 5B S homeolog): implicated via orthology, IEA based on STAT5B (Hsa)
